# peroxisome biogenesis disorder 6B

Organism: Caenorhabditis elegans
Source: Alliance of Genome Resources disease annotations
Evidence codes: IEA electronic annotation

A peroxisomal biogenesis disorder that is characterized by the overlapping phenotypes of neonatal adrenoleukodystrophy and infantile Refsum disease and that has material basis in compound heterozygous mutation in the PEX10 gene on chromosome 1p36.

Associated genes (1):
- C32D5.11 (RING-type domain-containing protein): implicated via orthology, IEA based on PEX10 (Hsa)

Identifier: DOID:0081435
Synonyms: PBD6B
Parent terms: is a autosomal recessive disease; is a peroxisomal biogenesis disorder
